dolichol phosphate mannose biosynthetic process
Sus scrofa, Gene Ontology annotations

The chemical reactions and pathways resulting in the formation of dolichol phosphate mannose.

Identifier: GO:0180047
Synonyms: Dol-P-Man biosynthesis; dolichol phosphate mannose biosynthesis; dolichol-P-mannose biosynthesis
Parent terms: is a phospholipid biosynthetic process; is a glycolipid biosynthetic process; is a terpenoid biosynthetic process
Aspect: biological process
Evidence codes: IEA electronic annotation; ISS sequence or structural similarity

Genes annotated directly (3):
- DPM1 (dolichyl-phosphate mannosyltransferase subunit 1, catalytic): involved in, ISS; IEA
- DPM3 (dolichyl-phosphate mannosyltransferase subunit 3, regulatory): involved in, IEA
- DPM2 (dolichyl-phosphate mannosyltransferase subunit 2, regulatory): involved in, IEA
